Factor: SRB4 (Srb4p)
Species: Saccharomyces cerevisiae
Database: ChIP-Atlas target genes
Method: ChIP-seq peaks within 1 kb of the transcription start site, averaged over public experiments; at most 1,000 genes are listed

Genes ranked by mean peak score (1000):
YNR077C, YLR162W, RRT15, YLR161W, YLR159W, YLR156W, YFL068W, YER190C-B, YHR218W, YHL049C, YBL111C, YML133C, YER189W, YPR202W, YFL064C, YRF1-8, YRF1-5, YRF1-1, YLR462W, YEL075C, YRF1-7, YRF1-6, YRF1-3, YLL066W-B, SNQ2,
YRF1-2, UTR5, MTC7, HYP2, VHR1, RGI2, YPT7, YGR038C-A, YOL103W-A, ROX1, ANP1, PDR5, YLR256W-A, YML040W, YLR227W-A, YJR026W, YPL257W-A, YLR157C-A, YER137C-A, YDR365W-A, YOL166W-A, YDR261C-C, YPR063C, YPR158C-C, YPR158W-A,
YOR142W-A, YMR051C, YML045W-A, YGR161C-C, YER159C-A, YDR316W-A, YDR098C-A, YBR012W-A, YER138W-A, YGR027W-A, YDR261C-D, CCW12, YJR028W, YJR027W, YPR137C-A, YAR010C, YDR524C-B, SNA2, RBA50, YPL257W-B, YOL103W-B, YML039W, YLR157C-B, YER138C, BTN2,
YPR137C-B, YPR158W-B, YML045W, YDR316W-B, YCR108C, YGR038C-B, YDR098C-B, YJR029W, YGR027W-B, CLN2, BBP1, YER160C, PCL1, YMR050C, SRL1, ENV9, YNL054W-A, YDR365W-B, MCM3, HOG1, ADH1, TDH3, YOR142W-B, YGR161C-D, YLR227W-B,
SPO20, SOK2, YPR158C-D, GCD6, TPO1, VPS71, YKL096C-B, CWP2, YLR159C-A, YLR157C-C, YLR156C-A, YLR154C-H, YBR012W-B, NDJ1, YHR214C-C, YHR214C-B, ESF1, PGK1, ADP1, HIS4, HHT2, HHF2, TEC1, YDR262W, AGE1,
SPO24, RPL36B, TEF2, TEF1, GIC2, YIR018C-A, YLR410W-B, YLR410W-A, YGR161W-B, YFL002W-A, YCL019W, PDR16, HTB2, HTB1, HTA2, HAP4, YGR161W-A, YFL002W-B, YDR210W-B, YCL020W, YAR009C, SCW10, FKS3, DFR1, ENO2,
ENO1, YCR024C-B, PMP1, SDS23, OLE1, ERG25, TYE7, YGL007C-A, PMA1, YDR034C-D, UTH1, YOR192C-B, RSB1, YKR041W, YFR057W, FBA1, RPS27A, RPL15B, HXT3, CLN1, YHR007C-A, SOD2, ERG11, YDR034C-C, YHR173C,
MHF1, DUF1, YNL284C-B, YNL284C-A, YNL054W-B, POR1, RPN4, ELA1, ILV5, PDC1, ERD2, GID8, GAT2, SSA1, EFB1, HOR7, RPA34, GCN4, RPL28, RPL27A, YGR035W-A, YGR035C, FRE7, YGR050C, FMP48,
YOR192C-A, PEX27, MIT1, CUP9, ADR1, YJL047C-A, UBX6, GOT1, AAT2, AHP1, CAX4, ALD6, YDR261W-A, RPL7A, TDH2, CSI2, ZEO1, SHR5, ISU1, RPL3, FKS1, YGR146C-A, ECL1, SKS1, RMI1,
HSC82, TRX1, HMG1, HSP150, NUT2, MET16, JIP5, TAL1, RPS3, UBI4, RUB1, ENT4, PTR3, CDC14, SUR1, LCL1, GIP3, MOT3, MNN4, MUD1, GPM1, TPI1, YDR261W-B, GPD1, SPT8,
ERG3, MRX19, LYS20, YOR342C, RPL8A, NDL1, HAP1, YER137C, AMN1, SOP4, RPS14B, PSA1, CYT1, YHR175W-A, CTR2, CDC19, MDY2, SED1, SLM4, ECM33, FRE1, CRR1, YDR210W-A, BLI1, MBF1,
BUD7, MSN2, CCS1, NDE1, YMR046C, YMR045C, YBL005W-B, YBL005W-A, SFK1, ASK1, NAT4, RPL5, AGP1, RPL2B, YGR161W-C, RTS3, SSA2, TSA1, DIP5, CTR1, RPL36A, GLY1, KCC4, YNG1, CIT3,
SNF11, IPT1, MAM3, GPD2, RSF2, RPS31, RML2, HTA1, ECM15, RPS12, RPL1B, RPL1A, RPS22A, FAS1, LSM5, FTR1, SMT3, PUT4, IES6, GNP1, CIN1, IRA2, YAL037W, YAL037C-A, CUE5,
HSP82, RPL19A, VPS73, MRM2, CMC4, TKL2, RPL10, FMP25, BUD20, RAD16, CYC8, YBR085C-A, RPL9B, BUD9, RPS8A, AAR2, HSP42, TPO2, CBF2, FPT1, PRY2, PRE7, FUI1, SDH7, TOS6,
RPL18B, GLO4, AAC1, FET3, YBL029C-A, BMH1, PCL10, YAR1, GTA1, LOT5, FES1, RPL4A, ADK1, PAM16, YAP1, ERG6, SCM4, ZPR1, YGR210C, AAC3, MET14, NAT2, ERG5, ASF1, TRS31,
RPS9A, PDR15, OM14, SIM1, TOS3, PHD1, EXG1, MUP1, AFT1, RPL33B, YBL029W, KAR2, MMS2, MF(ALPHA)2, YKL183C-A, GAT1, FRS2, YTM1, FSF1, PCL2, ASN2, TAD2, URA1, CUP1-2, CUP1-1,
PAU17, YHR054C, RPL27B, TIM9, MNN1, SEC10, YGL188C-A, RPS26A, YHB1, YGP1, SOL4, MGA1, EFM3, NCA3, UBC8, UBC12, UBC11, BUD31, NCE103, RPS25B, SBP1, YOX1, PTP3, CYC1, YER053C-A,
YOL155W-A, TKL1, RPS13, SPO73, ACA1, COX11, NOC4, ASN1, SEC59, GLN1, UBP9, MET17, ERG1, NUP192, TPO4, MOD5, TDA1, HAS1, SER3, RPL18A, HHT1, HHF1, MIM1, MDM38, LAG2,
CRH1, LYS9, TIM23, ACC1, GAC1, CLB1, PMP2, GTT3, TIM13, SSC1, RPS6B, RPS6A, RPP0, MDJ1, HSP12, YEF3, RPL37A, RPS2, UPS2, RPS19A, SCW4, RPL14B, SLS1, RRN5, PUT1,
MCM1, HXT1, ARG80, ARA2, ACO2, ACO1, RPL4B, SPT7, RPL16B, MNL2, HMS2, SDH9, YAP6, SWM1, PIR3, PIR1, EDS1, VOA1, SDH6, ARO10, STP4, SIT4, PPX1, PHO81, YIL054W,
PLB3, GPP1, TAH11, CYS3, RPL19B, YOR394C-A, CIT2, TRM13, TEM1, RPS1B, MDH2, IDH1, SPC2, RPL43A, PUF2, IMD4, RPS4A, CDC42, MAD1, YAH1, YLR154C-G, MET6, ANB1, HAA1, PTR2,
UBC9, UBC5, TGL2, ACT1, RPL40B, MLP1, RPL8B, RGT1, PGM2, PGM1, CIN5, RPL15A, HCM1, SSB2, NVJ2, SCW11, PRY1, MSB2, YBR053C, YLR030W, QCR6, CAR1, YPL068C, RGL1, YGL039W,
YDR170W-A, SEC7, YER158C, BUR6, RPA14, CPR1, YOR316C-A, FAA1, YJR146W, NAG1, GSC2, YKL068W-A, YJR115W, RSM7, CUS2, REC8, VHR2, HTZ1, RPS1A, ECM30, DIF1, CAR2, RAD50, NRD1, YPR148C,
NCE102, POM33, SEN2, PCK1, TIR1, RPS4B, YNL042W-B, BOP3, YHK8, GAS1, TEF4, YDR042C, SSB1, ICS2, SRF1, RPL41B, PPH21, FET4, ENT5, HEM4, CAF20, RPL41A, DCD1, URA3, SGT2,
CMR3, PMP3, BAP2, PHO23, ASI1, ADE16, RPS0B, DOT6, SAH1, RPS7A, PSF1, SIS1, LST8, AIM7, PUT7, YLR278C, KNH1, VRP1, ASK10, YOR192C-C, WSC4, OCA5, SSN8, IMD2, SFG1,
TYW3, LAF1, MET4, LEU4, TRM12, TMA10, GIS4, SSA4, HAC1, TIP1, RPL23B, PMD1, NMA1, OSH7, YJL077W-B, YJL077W-A, SIS2, PRY3, NET1, ICS3, AIM29, DDR2, RPS26B, RPS24A, SOD1,
RPL42B, ADO1, SAM3, SAM2, SAM1, RPS24B, HEM12, BAP3, RPL11A, PRE2, CYS4, YJL052C-A, TDH1, SPO19, IRC8, YBL028C, YOL019W-A, TOS7, RPS0A, CIS3, YOR302W, YDL022C-A, RPS18A, DIA3, CPA1,
HOM2, RPS5, YMR206W, PFK2, GTO3, MSI1, PIL1, SHU2, YJL028W, YJL027C, VPS53, TFA2, ATG33, ASC1, RPL13B, BBC1, SSE1, UBA1, TRP3, PPT1, YBR196C-A, UTR2, TAR1, PGI1, IMO32,
YOR032W-A, HMS1, HXK2, RPL22B, TMA19, NUP120, RPL17B, ATG27, RPL23A, ATP14, RPL33A, RPS30A, RPS9B, YBL071C-B, RIM15, MRH1, ASR1, FBP1, TOS2, PET54, RPL32, RNR2, IXR1, RIM20, MIM2,
ICT1, ERG27, GAL3, BAT1, YFR035C, RHO5, LGE1, PEX25, RPL16A, RPL11B, ATP1, YNL018C, PUB1, HRP1, OYE3, DAP1, OYE2, TCP1, PYK2, CCT6, UTP6, RPL9A, HSP60, ALD5, MLH2,
HES1, TOS8, RPS29A, CYR1, CTK2, RPL35A, SPO77, ICY1, YAP1801, SOL3, MPC2, AGX1, YLR108C, RIM4, EFT2, EFT1, SWC5, SUN4, IES5, CGR1, SKN1, RPS8B, RPS14A, MHO1, MIG2,
RPL42A, YNL190W, RPS27B, SLM5, LEU2, AMD2, CLN3, MOT1, COA2, YDL129W, RPP1B, SVL3, SRP40, RGM1, MOB2, SUT1, RAD54, URA2, TLD1, YDJ1, MTQ1, YEH1, RPS16A, PUF3, POP6,
RPL30, BDF1, COM2, RPS20, TRP1, SOK1, SES1, ATG31, RHB1, SKM1, CIT1, URA4, RPL6A, NOP15, CYB5, RFU1, LOC1, FRE4, SDT1, BGL2, PHO84, GTO1, AQR1, VMA5, PHO4,
RPL25, GIS3, PNC1, OCH1, TOS1, YML053C, YET3, DLD3, BDF2, RPL35B, RTA1, ECM12, TDA4, ECM19, CCW14, RPL24B, RRG1, PYC1, TOM40, RAD14, ERG2, GFA1, OPT2, NUP2, IDH2,
DFP3, SAT4, RPS23B, YJL107C, SRD1, IME2, CWH43, YOR289W, YHL015W-A, RPL34B, SLX8, SET5, RPI1, CWP1, RPL31B, YLR297W, RPL21A, TIF4631, UBP15, ADH2, THI4, ROX3, KEX1, ARO8, GMC1,
YER034W, RIB3, EDC2, MSS1, MRPL3, YBR196C-B, VMA9, STP22, RPL21B, RPL12A, LDB16, PAC1, RPS15, RPP2A, NOT5, FAR3, VMA3, RHO3, NRG1, YPT1, PRE1, DED1, MSC3, CPR6, COA4,
RPL12B, NOP12, MID2, YLR179C, NPL3, SML1, FAA4, COA6, CMP2, SOM1, PRB1, PCM1, SPE2, YHS7, YCT1, ISD11, FUR1, BCL1, YNL034W, RAD7, UBC6, RGS2, KNS1, COX19, NAB3,
RNR4, OAC1, ZWF1, WTM1, SWI1, IRC15, IRC22, APE1, YER188C-A, YLR287C, RPL13A, YLR412C-A, LCB5, VPS13, HSP26, YML6, RPS17A, VTC1, YAL064W, RPS25A, RPL40A, UFO1, RPM2, SRO9, GFD2,
RPS11A, ISA1, HSP104, RRP6, CIN2, DUR12, RPL17A, MSH4, DSC3, YHP1, PPN1, LYS21, HUG1, HIS2, STM1, CAF40, YML100W-A, TSL1, CUE4, RPL14A, RPL22A, PDS5, NTC20, BMT6, OST5,
NAT3, MTC3, RNP1, RPB8, ISU2, HER1, YSY6, UTP20, EXO5, EMG1, RCF2, POP3, ILV2, ARO5, URH1, HPT1, HMX1, ENT2, GIR2, CTH1, SLO1, ISC10, MXR1, FRD1, AHA1
